Set: RTT107
Organism: Saccharomyces cerevisiae
Source: YeastEnrichr library PPI Hubs BioGRID 2018
Set type: interaction partners of the named gene

Genes (57):
RPS20, MMS22, TYC1, SCM3, SMC5, RAD55, SLX1, HTA1, MRC1, SIR3, IPT1, RGT2, MMS1, DHH1, HKR1, RPS24A, KRE29, NSE4, DBP10, TOF1, MPP10, NSE5, RPP1A, SSB1, RTT101,
MCM6, RQT4, SIR4, IKI3, NHP6A, RAD57, SBP1, SGS1, RTT107, PUF3, RPP2A, NHP6B, NSE3, GPM1, DBF4, MMS21, MCM2, MMS4, PAT1, RPP0, POL2, TDH3, CUZ1, SSA1, DDC1,
SLX4, CDC5, NSE1, SMC6, DPB11, TEF2, CDC7
